microRNA set: NLK
Species: Homo sapiens
Database: miEAA, miRTarBase mature

microRNAs (47):
- hsa-miR-101-3p
- hsa-miR-1250-3p
- hsa-miR-1253
- hsa-miR-1277-5p
- hsa-miR-1285-5p
- hsa-miR-1304-3p
- hsa-miR-135a-3p
- hsa-miR-153-5p
- hsa-miR-181a-5p
- hsa-miR-181b-5p
- hsa-miR-181c-5p
- hsa-miR-190a-3p
- hsa-miR-192-5p
- hsa-miR-199b-5p
- hsa-miR-215-5p
- hsa-miR-216a-5p
- hsa-miR-23a-3p
- hsa-miR-27a-3p
- hsa-miR-27b-3p
- hsa-miR-3120-3p
- hsa-miR-3121-3p
- hsa-miR-3158-3p
- hsa-miR-3622b-5p
- hsa-miR-3682-5p
- hsa-miR-409-3p
- hsa-miR-4446-3p
- hsa-miR-5011-5p
- hsa-miR-5088-5p
- hsa-miR-513a-5p
- hsa-miR-545-3p
- hsa-miR-548c-3p
- hsa-miR-5692a
- hsa-miR-5696
- hsa-miR-574-5p
- hsa-miR-579-3p
- hsa-miR-664b-3p
- hsa-miR-6741-3p
- hsa-miR-6770-5p
- hsa-miR-6800-5p
- hsa-miR-6802-5p
- hsa-miR-6815-5p
- hsa-miR-6818-5p
- hsa-miR-6822-3p
- hsa-miR-6865-5p
- hsa-miR-6867-5p
- hsa-miR-92b-3p
- hsa-miR-944
